Organism: Homo sapiens
Source: Probes & Drugs

Targets (7):
- CHRM1 (cholinergic receptor muscarinic 1): biochemical pActivity 6.22
- F2 (coagulation factor II, thrombin): biochemical pActivity 4.06
- MASP2 (MBL associated serine protease 2): biochemical pActivity 4.2
- PLAU (plasminogen activator, urokinase): biochemical pActivity 5.16
- PRSS1 (serine protease 1): biochemical pActivity 5.05
- THPO (thrombopoietin): biochemical pActivity 5.1
- TRY3: biochemical pActivity 4.88

Compound: p-Aminobenzamidine dihydrochloride
